Mature B cell, Bone marrow
Mus musculus, CellMarker 2.0

Cell Ontology: CL:0000785
Papers: Whole-Transcriptome Profiling and circRNA-miRNA-mRNA Regulatory Networks in B-Cell Development. Frontiers in immunology 2022 (PMID 35386709)
Tissue: Bone marrow
Condition: normal

Marker genes (1):
- Igkv14-126 (immunoglobulin kappa variable 14-126): reported as IgM; experiment (PMID 35386709)
